decreased muscle cell glucose uptake
Mus musculus, Mouse Genome Informatics, Mammalian Phenotype annotations of single-gene genotypes

reduced ability of muscle cells to take in glucose

Identifier: MP:0030022
Synonyms: impaired muscle cell glucose uptake; reduced muscle cell glucose uptake
Parent terms: is a decreased cellular glucose uptake; is a abnormal muscle cell glucose uptake
Child terms with annotated genes: decreased cardiac muscle cell glucose uptake (2); decreased skeletal muscle cell glucose uptake (22)

Genes whose perturbation gives this phenotype (6):
- Prkab2 (protein kinase, AMP-activated, beta 2 non-catalytic subunit): Prkab2<Gt(AL0483)Wtsi>/Prkab2<Gt(AL0483)Wtsi> PMID:22586267
- Ralgapa1 (Ral GTPase activating protein, alpha subunit 1): Ralgapa1<tm1.1Schen>/Ralgapa1<tm1.1Schen> PMID:30989113
- Sik2 (salt inducible kinase 2): Sik2<tm1Lex>/Sik2<tm1Lex> PMID:24898145
- Slc2a4 (solute carrier family 2 (facilitated glucose transporter), member 4): Slc2a4<tm1Mch>/Slc2a4<+> PMID:9312184
- Steap4 (STEAP family member 4): Steap4<tm1Dgen>/Steap4<tm1Dgen> PMID:17482547
- Tbc1d4 (TBC1 domain family, member 4): Tbc1d4<tm1.1Arte>/Tbc1d4<tm1.1Arte> PMID:21195350

Further genes annotated to more specific terms (20):
- Akt2 (Akt serine/threonine kinase 2)
- Ank2 (ankyrin 2, brain)
- Arfgef3 (ARFGEF family member 3)
- C2cd5 (C2 calcium-dependent domain containing 5)
- Cd36 (CD36 molecule)
- Ceacam2 (CEA cell adhesion molecule 2)
- Cebpa (CCAAT/enhancer binding protein alpha)
- Col5a3 (collagen, type V, alpha 3)
- Cpt1c (carnitine palmitoyltransferase 1c)
- Enho (energy homeostasis associated)
- Foxk2 (forkhead box K2)
- Ins2 (insulin II)
- Lipe (lipase E, hormone sensitive type)
- Pparg (peroxisome proliferator activated receptor gamma)
- Ppp1r3a (protein phosphatase 1, regulatory subunit 3A)
- Ppp1r3c (protein phosphatase 1, regulatory subunit 3C)
- Prkaa1 (protein kinase, AMP-activated, alpha 1 catalytic subunit)
- Prkaa2 (protein kinase, AMP-activated, alpha 2 catalytic subunit)
- Rtn2 (reticulon 2 (Z-band associated protein))
- Thra (thyroid hormone receptor alpha)
